Panel: Mendeliome (part 21 of 24)
Species: Homo sapiens
Database: PanelApp Australia gene panels (green: diagnostic grade; amber: borderline; red: low evidence)
Description: This panel was developed and is maintained by VCGS, and contains genes currently associated with Mendelian gene disorders. This excludes genes listed in the Incidentalome. It is a consensus panel used by RMH.

Genes on the panel, continued:
- CHRNA7: red, (biallelic; intellectual disability; seizures) PMID:20979196 PMID:21596161
- PTPRR: red, (unknown)
- PLCH1: amber, (biallelic; Holoprosencephaly 14, MIM# 619895) PMID:33820834
- NUP37: red, (biallelic; Nephrotic syndrome; Microcephaly 24, primary, autosomal recessive, MIM#	618179) PMID:30179222
- LHX8: green, (monoallelic; Inherited premature ovarian failure, MONDO:0019852, LHX8-related) PMID:36029299
- MGAT2: green, (biallelic; Congenital disorder of glycosylation, type IIa, MIM# 212066; MGAT2-CDG, MONDO:0008908) PMID:8808595 PMID:11228641
- KLF14: red, (unknown; diabetes mellitus MONDO:0005015) PMID:33389382 PMID:35081256
- TAOK1 (TAO kinase 1): green, (monoallelic; Developmental delay with or without intellectual impairment or behavioural abnormalities, MIM#619575; TAOK1-related neurodevelopmental disorder) PMID:31230721
- TRAPPC12: green, (biallelic; Encephalopathy, progressive, early-onset, with brain atrophy and spasticity, MIM# 617669) PMID:32369837 PMID:28777934
- CYP19A1: green, (both monoallelic and biallelic; Aromatase deficiency (MIM#613546), AR; Aromatase excess syndrome (MIM#139300), AD) PMID:17164303 PMID:25264451
- SLC17A5: green, (biallelic; Salla disease 604369; MONDO:0011449) PMID:10581036 PMID:10947946
- RALGAPA1: green, (biallelic; Neurodevelopmental disorder with hypotonia, neonatal respiratory insufficiency, and thermodysregulation MIM#618797) PMID:32004447
- SLC12A9: green, (biallelic; Neurodevelopmental disorder, MONDO:0700092, SLC12A9-related) PMID:38334070
- FCGR3A: amber, (biallelic; Immunodeficiency 20, MIM# 615707) PMID:8874200 PMID:23006327
- GYPB: red, (monoallelic; [Blood group, Ss] 111740)
- TBX19: green, (biallelic; Adrenocorticotropic hormone deficiency, 201400)
- SLC25A42: green, (biallelic; Metabolic crises, recurrent, with variable encephalomyopathic features and neurologic regression , MIM#618416) PMID:26541337 PMID:29327420
- FLT4: green, (monoallelic; Congenital heart defects, multiple types, 7, MIM# 618780; Lymphatic malformation 1, MIM# 153100) PMID:9817924 PMID:10835628
- AP2S1 (adaptor related protein complex 2 subunit sigma 1): green, (monoallelic; Hypocalciuric hypercalcaemia, type III, MIM# 600740; MONDO:0010926) PMID:35982160 PMID:35982159
- IQCB1: green, (biallelic; Senior-Loken syndrome 5, MIM# 609254; MONDO:0012225) PMID:15723066 PMID:21220633
- CD79A: green, (biallelic; Agammaglobulinaemia 3 MIM#613501) PMID:29335801 PMID:31696364
- SGSM3: green, (biallelic; Intellectual developmental disorder, autosomal recessive 84, MIM#	620401) PMID:39390489
- SLC35F1: amber, (monoallelic; Neurodevelopmental disorder, MONDO:0700092, SLC35F1-associated; Rett-like syndrome) PMID:33821533
- GCLC: green, (biallelic; Haemolytic anaemia due to gamma-glutamylcysteine synthetase deficiency MIM#230450; Disorders of the gamma-glutamyl cycle) PMID:28571779 PMID:27604308
- NR3C2: green, (monoallelic; Pseudohypoaldosteronism type I, autosomal dominant, MIM# 177735; MONDO:0008329) PMID:9662404 PMID:11134129
- DNAH10: green, (biallelic; Spermatogenic failure 56, MIM#	619515) PMID:34237282
- SERPIND1: green, (monoallelic; heparin cofactor 2 deficiency, MONDO:0012876; Thrombophilia 10 due to heparin cofactor II deficiency, MIM#612356) PMID:2863444 PMID:8902986
- LIPA: green, (biallelic; Cholesteryl ester storage disease, MIM# 278000; Wolman disease, MIM# 278000) PMID:11487567
- KERA: green, (biallelic; Cornea plana 2, autosomal recessive, MIM# 217300) PMID:23834557 PMID:11726611
- ZFP57: green, (biallelic; IUGR; Diabetes mellitus, transient neonatal 1 OMIM:601410) PMID:18622393 PMID:27075368
- CDK9 (cyclin dependent kinase 9): green, (biallelic; multiple congenital anomalies/dysmorphic syndrome-variable intellectual disability syndrome MONDO:0015160; CHARGE-like syndrome with retinal dystrophy) PMID:40954203 PMID:33640901
- UBE2U: red, (monoallelic; Retinoschisis; cataracts)
- UCP3: red, (monoallelic; {Obesity, severe, and type II diabetes}, MIM#601665) PMID:10618503 PMID:11238538
- IRF5: red, (unknown; {Inflammatory bowel disease 14} 612245; {Systemic lupus erythematosus, susceptibility to, 10} 612251)
- TLL1: green, (monoallelic; Atrial septal defect 6, MIM# 613087) PMID:18830233 PMID:30538173
- EVC2: green, (both monoallelic and biallelic; Ellis-van Creveld syndrome (MIM#225500); Weyers acrofacial dysostosis, MIM# 193530) PMID:23220543
- FBF1: red, (unknown)
- DRD3: red, (monoallelic; {Essential tremor, hereditary, 1} - MIM#190300; {Schizophrenia, susceptibility to} - MIM#181500) PMID:16650084 PMID:16809426
- SLC19A2 (solute carrier family 19 member 2): green, (biallelic; Thiamine-responsive megaloblastic anemia syndrome, MIM# 249270) PMID:10391221 PMID:10978358
- HADH: green, (biallelic; 3-hydroxyacyl-CoA dehydrogenase deficiency, MIM# 231530; Hyperinsulinemic hypoglycemia, familial, 4, MIM# 609975)
- MEG3: green, (monoallelic; Kagami-Ogata syndrome, MIM# 608149) PMID:33010492 PMID:33746039
- MUC7 (mucin 7, secreted): red, (monoallelic; {Asthma, protection against} MIM#600807)
- FANCE: green, (biallelic; Fanconi anaemia, complementation group E, MIM# 600901; MONDO:0010953) PMID:11001585 PMID:31586946
- NUP62 (nucleoporin 62): amber, (biallelic; Striatonigral degeneration, infantile - MIM#271930) PMID:16786527
- ADIPOQ: red, (unknown; Adiponectin deficiency MIM#612556) PMID:10918532 PMID:32685557
- ATF1: red, (unknown)
- CDC25A: green, (monoallelic; Spermatogenic failure, MONDO:0004983, CDC25A-related) PMID:40342881 PMID:30009144
- ATP6V0C: green, (monoallelic; Epilepsy, early-onset, with or without developmental delay, MIM#620465; Epilepsy) PMID:33190975 PMID:33090716
- TBC1D32: green, (biallelic; Orofaciodigital syndrome type IX, MIM#258865; Alsahan-Harris syndrome, MIM#621307) PMID:24285566 PMID:32573025
- CCDC50: amber, (monoallelic; Deafness, autosomal dominant 44 MIM#607453) PMID:17503326 PMID:27911912
- ACD: green, (both monoallelic and biallelic; telomere syndrome MONDO:0100137; dyskeratosis congenita, autosomal dominant 6 MONDO:0014690) PMID:27807141 PMID:31515401
- PCCA: green, (biallelic; Propionicacidaemia - MIM#606054) PMID:17966092 PMID:10101253
- TCHH: red, (biallelic; Uncombable hair syndrome 3 MIM#617252) PMID:27866708
- SLC5A7: green, (both monoallelic and biallelic; Neuronopathy, distal hereditary motor, type VIIA, MIM# 158580; MONDO:0008024) PMID:23141292 PMID:15173594
- USP25: red, (monoallelic; {Epilepsy, idiopathic generalized, susceptibility to, 19} MIM#621064) PMID:38875478
- PPFIA3: green, (monoallelic; Paul-Chao neurodevelopmental syndrome, MIM# 621122) PMID:38723631
- ZIC3: green, (x-linked; Congenital heart defects, nonsyndromic, 1, X-linked (MIM#306955); Heterotaxy, visceral, 1, X-linked (MIM#306955)) PMID:27406248 PMID:20452998
- WNT6: amber, (monoallelic; recurrent pregnancy loss susceptibility, MONDO:0000144) PMID:36385415 PMID:25750203
- MRTFB: amber, (monoallelic; Neurodevelopmental disorder (MONDO:0700092), MKL2-related)
- CEMIP: red, (biallelic; Nonsyndromic genetic hearing loss, MONDO:0019497)
- SHARPIN: green, (biallelic; Autoinflammation with episodic fever and immune dysregulation, MIM# 620795) PMID:38609546
- SPNS1: green, (biallelic; Lysosomal disorder, SPNS1-related, MONDO:0002561) PMID:40608416 PMID:38451736
- SGO2: red, (biallelic; Perrault syndrome) PMID:27629923
- DBX1: red, (biallelic; central hypoventilation syndrome, congenital MONDO:0800031) PMID:40995053
- TRMU: green, (biallelic; Liver failure, transient infantile, MIM# 613070) PMID:19732863
- KATNB1 (katanin regulatory subunit B1): green, (biallelic; Lissencephaly 6, with microcephaly, MIM#	616212) PMID:25521378 PMID:25521379
- ABCB11: green, (biallelic; Cholestasis, progressive familial intrahepatic 2, MIM# 601847; Cholestasis, benign recurrent intrahepatic, 2, MIM# 605479) PMID:16871584 PMID:23141890
- CSMD2: red, (biallelic; Focal epilepsy - MONDO:0005384, CSMD1-related) PMID:38649688
- CSNK1D: amber, (monoallelic; Advanced sleep-phase syndrome, familial, 2, MIM# 615224) PMID:15800623 PMID:23636092
- ABO (ABO, alpha 1-3-N-acetylgalactosaminyltransferase and alpha 1-3-galactosyltransferase): red, (unknown; [Blood group, ABO system] MIM#616093)
- SMG8: green, (biallelic; Alzahrani-Kuwahara syndrome, MIM# 619268; Intellectual disability) PMID:31130284 PMID:34761517
- DGCR8: red, (monoallelic; Schwannoma, MONDO:0002546; Early-onset multinodular goiter and schwannomatosis, no MIM#) PMID:31805011
- G6PC1: green, (biallelic; Glycogen storage disease Ia, MIM# 232200) PMID:8733042
- MCEE: green, (biallelic; Methylmalonyl-CoA epimerase deficiency MIM#251120; Organic acidurias) PMID:27604308 PMID:16752391
- EMILIN1: green, (both monoallelic and biallelic; Neuronopathy, distal hereditary motor, type X, MIM# 620080; Arterial tortuosity-bone fragility syndrome, MIM#	620908) PMID:26462740
- ADRA2B: red, (unknown) PMID:31664034 PMID:24114805
- CRPPA: green, (biallelic; Myopathy caused by variation in CRPPA MONDO:0100530; Muscular dystrophy-dystroglycanopathy (congenital with brain and eye anomalies), type A, 7, MIM# 614643) PMID:22522421 PMID:23217329
- PSMC1: red, (biallelic; Birk-Aharoni syndrome MIM# 620071)
- SEMA3E: amber, (monoallelic; CHARGE syndrome, MIM#214800) PMID:15235037 PMID:31691538
- CDKN1C: green, (monoallelic; Beckwith-Wiedemann syndrome, MIM# 130650; IMAGe syndrome, MIM# 614732) PMID:10424811 PMID:8841187
- CTNS: green, (biallelic; Cystinosis, atypical nephropathic MIM#219800; Cystinosis, late-onset juvenile or adolescent nephropathic MIM#219900) PMID:20301574 PMID:9537412
- CYP11A1: green, (biallelic; Adrenal insufficiency, congenital, with 46XY sex reversal, partial or complete, MIM# 613743) PMID:12161514 PMID:16705068
- ALG10: red, (biallelic; Congenital disorder of glycosylation, MONDO:0015286, ALG10-related) PMID:33798445
- HAND1: green, (monoallelic; Congenital heart disease, MONDO:0005453) PMID:39537763 PMID:39107573
- KRT10: green, (both monoallelic and biallelic; Ichthyosis MONDO:0019269, KRT10-related; Epidermolytic hyperkeratosis, MIM#113800) PMID:26176760 PMID:20798280
- SPEN: green, (monoallelic; Radio-Tartaglia syndrome, MIM# 619312; Intellectual disability) PMID:33057194 PMID:33596411
- PEX16: green, (biallelic; Peroxisome biogenesis disorder 8A (Zellweger) - MIM#614876; Peroxisome biogenesis disorder 8B - MIM#614877) PMID:20647552 PMID:12223482
- SMARCAL1 (SNF2 related chromatin remodeling annealing helicase 1): green, (biallelic; Schimke immune-osseous dysplasia MIM# 242900; T cell deficiency) PMID:20301550 PMID:17089404
- GNPTG: green, (biallelic; Mucolipidosis III gamma, MIM# 252605; MONDO:0009652) PMID:10712439 PMID:19370764
- CASP4: red, (biallelic; Hereditary susceptibility to infection, MONDO:0015979, CASP4-related; Susceptibility to meliodiosis) PMID:37647624
- MCM5: red, (biallelic; Meier-Gorlin syndrome 8 (MIM#617564)) PMID:28198391
- LAT: green, (biallelic; Immunodeficiency 52, MIM# 617514) PMID:27522155 PMID:27242165
- ERCC1: green, (biallelic; Cerebrooculofacioskeletal syndrome 4, MIM# 610758; MONDO:0012554) PMID:17273966 PMID:23623389
- ARHGDIA: green, (biallelic; Nephrotic syndrome, type 8 MIM#615244) PMID:35060086
- PIK3C2A: green, (biallelic; Oculoskeletodental syndrome, MIM# 618440) PMID:31034465
- CHMP1A: green, (biallelic; Pontocerebellar hypoplasia, type 8, MIM# 614961) PMID:23023333
- COQ5: green, (biallelic; Coenzyme Q10 deficiency, primary 9, MIM#619028) PMID:29044765 PMID:37599337
- MT-ATP8 (mitochondrially encoded ATP synthase 8): amber, (mitochondrial; Mitochondrial complex V (ATP synthase) deficiency, MONDO:0014471, MT-ATP8-related) PMID:40112238
- AMFR: green, (biallelic; Spastic paraplegia 89, autosomal recessive, MIM# 620379; Inborn error of immunity, MONDO:0003778, AMFR-related) PMID:37119330 PMID:38277122
- RARA (retinoic acid receptor alpha): amber, (monoallelic; Craniosynostosis - MONDO:0015469; Syndromic chorioretinal coloboma) PMID:31343737 PMID:37086723
- CDH3 (cadherin 3): green, (biallelic; Ectodermal dysplasia, ectrodactyly, and macular dystrophy, MIM# 225280; Hypotrichosis, congenital, with juvenile macular dystrophy, MIM# 601553) PMID:11544476 PMID:15805154
- CELF2: green, (monoallelic; Developmental and epileptic encephalopathy 97, MIM#619561) PMID:33131106
- ACY1: green, (biallelic; Aminoacylase 1 deficiency, MIM# 609924) PMID:16274666 PMID:16465618
- RPL13 (ribosomal protein L13): green, (monoallelic; Spondyloepimetaphyseal Dysplasia with Severe Short Stature) PMID:31630789
- DCAF8: amber, (monoallelic; Giant axonal neuropathy 2, autosomal dominant MIM#610100) PMID:24500646
- SMARCD1: green, (monoallelic; Neurodevelopmental disorder MONDO:0700092, SMARCD1-related) PMID:30879640
- ADAMTS17: green, (biallelic; Weill-Marchesani 4 syndrome, recessive, MIM# 613195) PMID:19836009 PMID:22486325
- GLRX5 (glutaredoxin 5): green, (biallelic; Anemia, sideroblastic, 3, pyridoxine-refractory; Spasticity, childhood-onset, with hyperglycinemia)
- TEKT1: red, (biallelic; Primary ciliary dyskinesia, MONDO:0016575)
- FYB1: green, (biallelic; Thrombocytopenia 3, MIM# 273900) PMID:25516138 PMID:25876182
- PADI4 (peptidyl arginine deiminase 4): red, (unknown; Susceptibility to rheumatoid arthritis) PMID:16449362 PMID:19470526
- EARS2: green, (biallelic; Leigh syndrome MONDO:0009723; Combined oxidative phosphorylation deficiency 12 MIM#614924) PMID:22492562 PMID:23008233
- ERAL1: amber, (biallelic; Perrault syndrome 6, MIM#	617565) PMID:28449065
- SCN3A: green, (monoallelic; Epilepsy, familial focal, with variable foci 4, MIM# 617935; Epileptic encephalopathy, early infantile, 62, MIM# 617938) PMID:32515017
- CPSF1 (cleavage and polyadenylation specific factor 1): green, (monoallelic; Myopia 27, 618827; high myopia) PMID:30689892
- PTPRF: red, (biallelic; breasts and/or nipples, aplasia or hypoplasia of, 2 MONDO:0014450) PMID:24781087
- TSHZ1: green, (monoallelic; Aural atresia, congenital, MIM# 607842; Hyposmia) PMID:15834955 PMID:22152683
- CAPRIN1: green, (monoallelic; Neurodevelopmental disorder with language impairment, autism, and attention deficit-hyperactivity disorder, MIM#	620782; Neurodegeneration, childhood-onset, wit) PMID:35979925 PMID:36136249
- NUDCD2: amber, (biallelic; Multiple congenital anomalies (MONDO:0019042), NUDCD2-related) PMID:37272762
- PI4KA: green, (biallelic; Polymicrogyria, perisylvian, with cerebellar hypoplasia and arthrogryposis, MIM# 616531; Neurodevelopmental syndrome with hypomyelinating leukodystrophy) PMID:25855803 PMID:34415322
- FOXI3: green, (monoallelic; Craniofacial microsomia 2, MIM# 620444) PMID:36260083 PMID:37041148
- HYPK: red, (monoallelic; Neurodevelopmental disorder, MONDO:0700092, HYPK-related) PMID:40986405
- PHC1: amber, (biallelic; Microcephaly 11, primary, autosomal recessive, MIM#615414) PMID:23418308
- ADAT3: green, (biallelic; Mental retardation, autosomal recessive 36, MIM#615286) PMID:23620220 PMID:26842963
- PHKG2 (phosphorylase kinase catalytic subunit gamma 2): green, (biallelic; Glycogen storage disease IXc, MIM# 613027) PMID:8896567 PMID:9384616
- PLEKHM2: amber, (biallelic; Dilated cardiomyopathy, MONDO:0005021, PLEKHM2-related) PMID:35862026 PMID:26464484
- DTNBP1: green, (biallelic; Hermansky-Pudlak syndrome 7, MIM# 614076; MONDO:0013559) PMID:12923531 PMID:23364359
- SLC2A8: red, (unknown)
- EXOC6B: green, (biallelic; Spondyloepimetaphyseal dysplasia with joint laxity MONDO:0019675) PMID:26669664 PMID:30284759
- MKS1: green, (biallelic; Joubert syndrome 28, MIM# 617121; MONDO:0014928) PMID:17377820 PMID:24886560
- CNOT2: green, (monoallelic; Intellectual developmental disorder with nasal speech, dysmorphic facies, and variable skeletal anomalies	618608) PMID:31512373 PMID:31145527
- SLC2A1: green, (both monoallelic and biallelic (but biallelic mutations cause a more severe disease form); GLUT1 deficiency syndrome, MONDO:0000188; GLUT1 deficiency syndrome 1, infantile onset, severe, MIM#606777) PMID:18451999 PMID:20129935
- NTF4: red, (monoallelic; Glaucoma 1, open angle, 1O - MIIM#613100) PMID:20806036 PMID:19765683
- HDAC4: green, (monoallelic; Neurodevelopmental disorder with central hypotonia and dysmorphic facies MIM#619797; Brachydactyly mental retardation syndrome) PMID:24715439 PMID:20691407
- CUX2: green, (monoallelic; Epileptic encephalopathy, early infantile, 67, MIM#618141) PMID:2963073 PMID:29795476
- NMNAT1: green, (biallelic; NMNAT1-related retinopathy MONDO:0800101; Spondyloepiphyseal dysplasia, sensorineural hearing loss, intellectual disability, and Leber congenital amaurosis (SHI) PMID:32533184 PMID:33668384
- PIKFYVE: green, (monoallelic; Corneal fleck dystrophy, MIM# 121850) PMID:15902656 PMID:23288988
- YIF1B: green, (biallelic; Kaya-Barakat-Masson syndrome, MIM#	619125; Central hypotonia) PMID:32006098 PMID:26077767
- PIGC: green, (biallelic; Glycosylphosphatidylinositol biosynthesis defect 16, MIM# 617816) PMID:27694521 PMID:32707268
- C4BPA: amber, (monoallelic; recurrent pregnancy loss susceptibility MONDO:0000144, C4BPA-related) PMID:23508668
- CYP26B1: green, (biallelic; Craniosynostosis with radiohumeral fusions and other skeletal and craniofacial anomalies, MIM# 614416) PMID:27410456 PMID:22019272
- TPRKB: green, (biallelic; Galloway-Mowat syndrome 5, MIM# 617731) PMID:28805828 PMID:30053862
- PRPF19: green, (monoallelic; Neurodevelopmental disorder (MONDO:0700092), PRPF19-related)
- RHAG: green, (both monoallelic and biallelic; Anaemia, haemolytic, Rh-null, regulator type MIM# 268150; Overhydrated hereditary stomatocytosis MIM#185000) PMID:30990901 PMID:28470789
- ZFYVE27: red, (monoallelic; Spastic paraplegia 33, autosomal dominant MIM#610244) PMID:16826525 PMID:29980238
- HYAL2: green, (biallelic; Muggenthaler-Chowdhury-Chioza syndrome, MIM# 621063) PMID:28081210 PMID:23172227
- GC: red, (unknown)
- EYS: green, (biallelic; Retinitis pigmentosa 25 MONDO:0011272) PMID:18836446 PMID:18976725
- CILP: red, (unknown)
- ITGA3: green, (biallelic; Interstitial lung disease, nephrotic syndrome, and epidermolysis bullosa, congenital, MIM# 614748) PMID:22512483 PMID:25810266
- GDAP1: green, (both monoallelic and biallelic; Charcot-Marie-Tooth disease, axonal, type 2K 607831, MIM# Charcot-Marie-Tooth disease, axonal, with vocal cord paresis, MIM# 607706; Charcot-Marie-Tooth disease) PMID:16172208 PMID:21753178
- SCNM1: green, (biallelic; Orofaciodigital syndrome XIX, MIM# 620107)
- INTU: green, (biallelic; ?Orofaciodigital syndrome XVII MIM#617926; ?Short-rib thoracic dysplasia 20 with polydactyly) PMID:27158779 PMID:29451301
- TCN2: green, (biallelic; Transcobalamin II deficiency, 275350) PMID:19373259 PMID:32841161
- GJA3: green, (monoallelic; Cataract 14, multiple types MIM#601885) PMID:10205266 PMID:15286166
- SPG7: green, (both monoallelic and biallelic; Spastic paraplegia 7, autosomal recessive, MIM# 607259; Autosomal dominant optic atrophy, MONDO:0020250) PMID:9635427 PMID:9635427
- PRPF3: green, (monoallelic; Retinitis pigmentosa 18, MIM# 601414) PMID:11773002 PMID:27886254
- SMAD5: green, (monoallelic; Congenital heart disease, MONDO:0005453, SMAD5-related)
- CRYAB: green, (both monoallelic and biallelic; Cataract 16, multiple types MIM#613763 AD, AR; Myopathy, myofibrillar, 2 MIM#608810 AD) PMID:31215171 PMID:21337604
- HSPA1L: amber, (monoallelic; inflammatory bowel disease, MONDO:0005265) PMID:28126021
- ANXA5: amber, (monoallelic; {Pregnancy loss, recurrent, susceptibility to, 3} MIM#614391) PMID:12665588
- MAF: green, (monoallelic; Cataract 21, multiple types, MIM# 610202; Ayme-Gripp syndrome, MIM# 601088) PMID:30160832 PMID:34643041
- MT-TT: green, (mitochondrial; Mitochondrial disease (MONDO:0044970), MT-TT-related) PMID:32083134 PMID:8769114
- TP53BP2: red, (monoallelic; Open-angle glaucoma  MONDO:0005338)
- EIF4ENIF1: green, (monoallelic; Primary ovarian insufficiency, MONDO:0005387, EIF4ENIF1-related) PMID:23902945 PMID:39827467
- DROSHA: amber, (monoallelic; Neurodevelopmental disorder, MONDO:0700092; hereditary hemorrhagic telangiectasia MONDO:0019180) PMID:39654947 PMID:35405010
- SLC17A9: green, (monoallelic; disseminated superficial actinic porokeratosis MONDO:0019212) PMID:25180256 PMID:25596766
- MORC2: green, (monoallelic; Charcot-Marie-Tooth disease, axonal, type 2Z, MIM# 616688; Developmental delay, impaired growth, dysmorphic facies, and axonal neuropathy, MIM#	619090) PMID:32693025 PMID:26497905
- RAB23: green, (biallelic; Carpenter syndrome (MIM#201000)) PMID:17503333 PMID:21412941
- DNAAF11: green, (biallelic; Ciliary dyskinesia, primary, 19, MIM# 614935) PMID:23122589 PMID:23891469
- ELFN1: green, (biallelic; Dursun-Ozgul neurodevelopmental syndrome, MIM# 621344)
- SLC12A6: green, (both monoallelic and biallelic; Andermann syndrome; Agenesis of the corpus callosum with peripheral neuropathy, MIM#218000) PMID:31439721
- HOXA4: red, (monoallelic; Microtia with meatal atresia and conductive deafness MONDO:0009634, HOXA4-related) PMID:33193662 PMID:22371315
- ZP2: green, (biallelic; Oocyte maturation defect 6, MIM# 618353; Female infertility) PMID:30810869 PMID:29895852
- TMPRSS15: green, (biallelic; Enterokinase deficiency, MIM# 226200) PMID:11719902 PMID:33061943
- COG3: amber, (biallelic; Congenital disorder of glycosylation, type IIbb, MIM#	620546)
- ORC1: green, (biallelic; Meier-Gorlin syndrome 1, MIM# 224690; MONDO:0009143) PMID:21358633 PMID:21358632
- CDC40: red, (biallelic; Pontocerebellar hypoplasia, type 15, MIM#	619302; microcephaly) PMID:33220177
- DMRTA2: red, (biallelic; Microcephaly, MONDO:0001149, DMRTA2-related) PMID:40541527 PMID:26757254
- KIF5B: green, (monoallelic; osteogenesis imperfecta, MONDO:0019019, KIF5B-related; Skeletal dysplasia, MONDO:0018230, KIF5B-related) PMID:36018820
- PAX6: green, (monoallelic; PAX6-related ocular dysgenesis MONDO:0800183) PMID:31700164 PMID:30986449
- EFL1: green, (biallelic; Shwachman-Diamond syndrome 2, MIM# 617941) PMID:28331068 PMID:31151987
- TRAPPC14: amber, (biallelic; Microcephaly 25, primary, autosomal recessive, MIM#	618351) PMID:30715179
- TNFRSF21: red, (monoallelic; Myopia, MONDO:0001384, TNFRSF21-related)
- CREBBP: green, (monoallelic; Rubinstein-Taybi syndrome 1, MIM# 180849; Menke-Hennekam syndrome 1, MIM# 618332) PMID:10699051 PMID:17855048
- SLC30A7: amber, (monoallelic; Joubert syndrome (MONDO:0018772), SLC30A7-related)
- NEU1: green, (biallelic; Sialidosis, type I and type II, MIM# 256550; MONDO:0009738) PMID:8985184 PMID:9054950
- ORMDL3: red, (unknown)
- EPRS1: green, (biallelic; Leukodystrophy, hypomyelinating, 15, MIM# 617951) PMID:29576217
- FOXG1: green, (monoallelic; Rett syndrome, congenital variant, MIM#	613454) PMID:18571142 PMID:30842224
- PAX3: green, (both monoallelic and biallelic (but biallelic mutations cause a more severe disease form); Craniofacial-deafness-hand syndrome (MIM#122880), AD 2; Waardenburg syndrome, type 1 (MIM#193500), AD) PMID:20301703 PMID:30854529
- MARK3 (microtubule affinity regulating kinase 3): red, (biallelic; visual impairment and progressive phthisis bulbi MONDO:0032655) PMID:29771303
- ERMAP: red, (unknown; Blood types)
- RNU2-2: green, (both monoallelic and biallelic; Developmental and epileptic encephalopathy 119, MIM# 621304) PMID:40210679 PMID:40442284
- PKHD1L1: green, (biallelic; non syndromic hearing loss (MONDO:0020678)) PMID:38459354
- IRF7 (interferon regulatory factor 7): green, (biallelic; Immunodeficiency 39, MIM# 616345) PMID:25814066 PMID:15800576
- TM2D3: green, (biallelic; Neurocardiorenal malformation syndrome, MIM# 621379) PMID:40449487
- RFC1: green, (biallelic; Cerebellar ataxia, neuropathy, and vestibular areflexia syndrome MIM#614575) PMID:30926972 PMID:33103729
- AKAP6: amber, (monoallelic; Neurodevelopmental disorder, MONDO:0700092, AKAP6-related) PMID:28600779
- SLC22A4 (solute carrier family 22 member 4): red, (unknown; susceptibility to rheumatoid arthritis MIM#180300) PMID:15184985 PMID:24972750
- BLM: green, (biallelic; Bloom Syndrome MIM# 210900; Short stature, dysmorphic facies) PMID:17407155 PMID:9285778
- SPRED1: green, (monoallelic; Legius syndrome, MIM# 611431) PMID:17704776 PMID:19366998
- TUSC3: green, (biallelic; Mental retardation, autosomal recessive 7, MIM# 611093, MONDO:0012615; TUSC3-CDG (Disorders of protein N-glycosylation)) PMID:18452889 PMID:18455129
- BRPF1: green, (monoallelic; Intellectual developmental disorder with dysmorphic facies and ptosis, MIM# 617333; MONDO:0015022) PMID:27939640 PMID:27939639
- PPP1R3A: red, (monoallelic; Insulin resistance, severe, digenic 125853) PMID:29948331 PMID:12118251
- STAT4: green, (monoallelic; Disabling pansclerotic morphea of childhood	MIM#620443) PMID:37256972
- ABCC2: green, (biallelic; Dubin-Johnson syndrome, MIM# 237500)
- TACSTD2: green, (biallelic; Corneal dystrophy, gelatinous drop-like, MIM# 204870) PMID:10192395 PMID:12107443
- SELP: red, (unknown)
- PHF5A: green, (monoallelic; Neurodevelopmental disorder (MONDO#0700092), PHF5A-related)
- STRADA (STE20 related adaptor alpha): green, (biallelic; Polyhydramnios, megalencephaly, and symptomatic epilepsy, OMIM:611087; Polyhydramnios, megalencephaly, and symptomatic epilepsy, MONDO:0012611) PMID:17522105 PMID:27170158
- NHS: green, (x-linked; Nance-Horan syndrome - MIM#302350; Cataract 40, X-linked - MIM#302200) PMID:31755796 PMID:25266737
- SOX10 (SRY-box transcription factor 10): green, (monoallelic; Kallman syndrome; PCWH syndrome (MIM#609136)) PMID:23643381 PMID:24845202
- POLR3A: green, (both monoallelic and biallelic; POLR3A-related disorder MONDO:0700276; Susceptibility to severe VZV infection) PMID:31637490
- LMNB1: green, (monoallelic; Microcephaly 26, primary, autosomal dominant, MIM# 619179; Global developmental delay, Intellectual disability, Microcephaly, Short stature, Seizures, Abnormali) PMID:32910914 PMID:16951681
- APTX: green, (biallelic; Ataxia, early-onset, with oculomotor apraxia and hypoalbuminaemia MIM#208920) PMID:30986824 PMID:26256098
- TERC: green, (monoallelic; Dyskeratosis congenita, autosomal dominant 1, MIM# 127550; Pulmonary fibrosis and/or bone marrow failure syndrome, telomere-related, 2, MIM# 614743) PMID:11574891
- KRT18: red, (unknown; Cirrhosis, cryptogenic , MIM#215600) PMID:9011570 PMID:27689336
- HIKESHI: green, (biallelic; Leukodystrophy, hypomyelinating, 13, MIM# 616881) PMID:26545878
- ARMC9: green, (biallelic; Joubert syndrome 30, MIM#617622) PMID:28625504
- BRF2: green, (biallelic; Syndromic disease, MONDO:0002254, BRF2-related) PMID:40229899
- CFAP47: green, (x-linked; Spermatogenic failure, X-linked, 3, MIM# 301059; Cystic kidney disease MONDO:0002473) PMID:33472045 PMID:39698362
- USP26: amber, (x-linked; Spermatogenic failure, X-linked 6, MIM# 301101) PMID:34202084 PMID:27089915
- CHRNA5: red, (unknown; Lung cancer susceptibility 2 (MIM#612052); Nicotine dependence, susceptibility to (MIM#612052))
- CDC23 (cell division cycle 23): green, (biallelic; inherited oocyte maturation defect MONDO#0014769, CDC23-related) PMID:37768355
- COL17A1: green, (both monoallelic and biallelic; Epidermolysis bullosa, junctional 4, intermediate MIM#619787; Epithelial recurrent erosion dystrophy MIM#122400) PMID:27309958 PMID:29708937
- CHCHD10: green, (monoallelic; Frontotemporal dementia and/or amyotrophic lateral sclerosis 2 615911; Spinal muscular atrophy, Jokela type 615048) PMID:31261376 PMID:24934289
- DENND2B: green, (monoallelic; Neurodevelopmental disorder (MONDO:0700092), DENND2B-related)
- MYT1L (myelin transcription factor 1 like): green, (monoallelic; Mental retardation, autosomal dominant 39, MIM# 616521) PMID:28859103 PMID:32065501
- JPH1: green, (biallelic; Congenital myopathy 25, MIM# 620964) PMID:39209426
- SART3: green, (biallelic; Neurodevelopmental disorder (MONDO#0700092), SART3-related; 46,XY disorder of sex development (MONDO:0020040), SART3-related)
- LOXHD1: green, (biallelic; Deafness, autosomal recessive 77, MIM# 613079) PMID:21465660 PMID:19732867
- RPL35: red, (monoallelic; Diamond-Blackfan anemia 19, MIM# 618312) PMID:28280134
- HCN1: green, (monoallelic; Developmental and epileptic encephalopathy 24, MIM# 615871; Generalized epilepsy with febrile seizures plus, type 10, MIM# 618482) PMID:24747641 PMID:30351409
- SGPL1: green, (biallelic; RENI syndrome (MIM#617575)) PMID:33074640
- CHN1: green, (monoallelic; Duane retraction syndrome 2,MIM#604356) PMID:20301369
- TMEM38B: green, (biallelic; Osteogenesis imperfecta, type XIV, MIM# 615066) PMID:23054245
- TRPV4: green, (monoallelic; Hereditary motor and sensory neuropathy, type IIc, MIM# 606071; Neuronopathy, distal hereditary motor, type VIII, MIM# 600175)
- CHRNA2: green, (monoallelic; Epilepsy, nocturnal frontal lobe, type 4 MIM#610353) PMID:16826524 PMID:25770198
- SKI: green, (monoallelic; Shprintzen-Goldberg syndrome, MIM#182212) PMID:15884042 PMID:23023332
- NUP160: green, (biallelic; Nephrotic syndrome, type 19, MIM#618178) PMID:30910934 PMID:30179222
- TSHB: green, (biallelic; Hypothyroidism, congenital, nongoitrous 4, MIM# 275100) PMID:1971148 PMID:12364478
- PRMT1 (protein arginine methyltransferase 1): green, (monoallelic; Neurodevelopmental disorder, MONDO:0700092, PRMT1-related) PMID:39937650
- MBTPS2: green, (x-linked; Osteogenesis imperfecta, type XIX, (MIM301014); IFAP syndrome with or without BRESHECK syndrome (MIM#308205)) PMID:27380894 PMID:19361614
- LAMA5: green, (both monoallelic and biallelic; Bent bone dysplasia syndrome 2, MIM# 620076; nephrotic syndrome) PMID:33242826 PMID:29534211
- ZNG1A: red, (biallelic; CAKUT) PMID:31862704
- CDK13 (cyclin dependent kinase 13): green, (monoallelic; Congenital heart defects, dysmorphic facial features, and intellectual developmental disorder, MIM#617360) PMID:29021403 PMID:29393965
- B3GAT3: green, (biallelic; Multiple joint dislocations, short stature, craniofacial dysmorphism, with or without congenital heart defects, MIM# 245600) PMID:26754439 PMID:31988067
- NFKBIL1: red, (unknown; {Rheumatoid arthritis, susceptibility to} - MIM#180300)
- CUBN: green, (biallelic; Imerslund-Grasbeck syndrome 1 MIM#261100 AR; [Proteinuria, chronic benign] MIM#618884) PMID:31613795 PMID:21903995
- BICC1: amber, (both monoallelic and biallelic; Multicystic dysplastic kidney, MONDO:0015988; polycystic kidney disease, MONDO:0020642)
- CEBPE: green, (biallelic; Specific granule deficiency, MIM# 245480; Immunodeficiency 108 with autoinflammation, MIM# 260570) PMID:10359588 PMID:11313242
- NDUFA3: green, (biallelic; Mitochondrial disease, MONDO:0044970,NDUFA3-related) PMID:41038977 PMID:39661167
- EDARADD: green, (both monoallelic and biallelic (but biallelic mutations cause a more severe disease form)) PMID:20301291 PMID:34219261
- PPP1R12A: green, (monoallelic; Genitourinary and/or/brain malformation syndrome MIM#618820) PMID:31883643
